Organism: Drosophila melanogaster
Source: FlyBase gene groups

Members (2):
- Cyt-c-p
- Cyt-c-d

Gene group: Cytochrome c (CYT-C)
Identifier: FBgg0000490
Parent terms: subgroup of Oxidative phosphorylation functional groups (OXPHOS)
